Organism: Mus musculus
Source: miEAA, GO Annotations indirect mature

microRNAs (1):
mmu-miR-15a-5p

microRNA set: hypothalamus cell differentiation (GO:0021979)
